Organism: Homo sapiens
Source: miEAA, miRWalk GO mature

microRNAs (69):
hsa-let-7a-5p, hsa-let-7b-5p, hsa-let-7d-5p, hsa-miR-101-3p, hsa-miR-106a-5p, hsa-miR-106b-5p, hsa-miR-107, hsa-miR-1229-3p, hsa-miR-124-3p, hsa-miR-125a-5p, hsa-miR-126-3p, hsa-miR-133a-3p, hsa-miR-134-5p, hsa-miR-140-5p, hsa-miR-145-5p, hsa-miR-146b-3p, hsa-miR-147a, hsa-miR-148b-3p, hsa-miR-150-5p, hsa-miR-155-5p, hsa-miR-15a-5p, hsa-miR-15b-5p, hsa-miR-16-5p, hsa-miR-17-5p, hsa-miR-183-5p,
hsa-miR-192-5p, hsa-miR-195-5p, hsa-miR-197-3p, hsa-miR-200b-3p, hsa-miR-200c-3p, hsa-miR-204-5p, hsa-miR-205-5p, hsa-miR-20a-5p, hsa-miR-20b-5p, hsa-miR-21-5p, hsa-miR-215-5p, hsa-miR-222-3p, hsa-miR-224-5p, hsa-miR-26b-5p, hsa-miR-29b-3p, hsa-miR-29c-3p, hsa-miR-302d-3p, hsa-miR-30c-5p, hsa-mir-31, hsa-miR-31-5p, hsa-miR-328-3p, hsa-miR-330-3p, hsa-miR-335-5p, hsa-miR-34a-5p, hsa-miR-34b-3p,
hsa-miR-34b-5p, hsa-miR-361-5p, hsa-miR-372-3p, hsa-miR-373-3p, hsa-miR-375-3p, hsa-miR-378a-3p, hsa-miR-383-5p, hsa-miR-424-5p, hsa-miR-484, hsa-miR-503-5p, hsa-miR-504-5p, hsa-miR-520g-3p, hsa-miR-520h, hsa-miR-615-3p, hsa-miR-7-5p, hsa-miR-9-5p, hsa-miR-92a-3p, hsa-miR-93-5p, hsa-miR-98-5p

microRNA set: GO0005161 platelet derived growth factor receptor binding
